Disease: retinitis pigmentosa 59
Species: Xenopus laevis
Database: Alliance of Genome Resources disease annotations
Description: A retinitis pigmentosa that has material basis in mutation in the DHDDS gene on chromosome 1p36.11.
Identifier: DOID:0110352
Synonyms: retinitis pigmentosa type 59; RP59
Parent terms: is a autosomal recessive disease; is a retinitis pigmentosa
Evidence codes: IEA electronic annotation

Associated genes (2):
- dhdds.L (dehydrodolichyl diphosphate synthase subunit L homeolog): implicated via orthology, IEA based on DHDDS (Hsa)
- dhdds.S (dehydrodolichyl diphosphate synthase subunit S homeolog): implicated via orthology, IEA based on DHDDS (Hsa)
